Set: DG(20:3n9/0:0/18:4n3)
Species: Homo sapiens
Database: Harmonizome dataset HMDB Metabolites of Enzymes
Link: http://www.hmdb.ca/metabolites/HMDB56246
Set type: metabolite
Association: protein-metabolite associations by manual literature curation
Measurement: association by literature curation

Genes (108):
- DAGLB (diacylglycerol lipase beta)
- MOGAT1 (monoacylglycerol O-acyltransferase 1)
- ARAF (A-Raf proto-oncogene, serine/threonine kinase)
- PLCD1 (phospholipase C delta 1)
- RAF1 (Raf-1 proto-oncogene, serine/threonine kinase)
- DGKG (diacylglycerol kinase gamma)
- PLCG2 (phospholipase C gamma 2)
- ARHGEF28 (Rho guanine nucleotide exchange factor 28)
- LIPG (lipase G, endothelial type)
- CDC42BPA (CDC42 binding protein kinase alpha)
- SGMS1 (sphingomyelin synthase 1)
- PRKD1 (protein kinase D1)
- UNC13B (unc-13 homolog B)
- LIPC (lipase C, hepatic type)
- AGK (acylglycerol kinase)
- DAGLA (diacylglycerol lipase alpha)
- LPL (lipoprotein lipase)
- RASGRP1 (RAS guanyl releasing protein 1)
- PNLIP (pancreatic lipase)
- PLPP2 (phospholipid phosphatase 2)
- PNLIPRP3 (pancreatic lipase related protein 3)
- PLCD4 (phospholipase C delta 4)
- PRKCH (protein kinase C eta)
- CDC42BPB (CDC42 binding protein kinase beta)
- ARHGAP45 (Rho GTPase activating protein 45)
- PNLIPRP2 (pancreatic lipase related protein 2 (gene/pseudogene))
- PNPLA4 (patatin like domain 4, phospholipase and triacylglycerol lipase)
- DGKH (diacylglycerol kinase eta)
- AKAP13 (A-kinase anchoring protein 13)
- DGKA (diacylglycerol kinase alpha)
- PRKCE (protein kinase C epsilon)
- RAPGEF2 (Rap guanine nucleotide exchange factor 2)
- PLCD3 (phospholipase C delta 3)
- PCYT1A (phosphate cytidylyltransferase 1A, choline)
- PRKCZ (protein kinase C zeta)
- PLCB4 (phospholipase C beta 4)
- DGKI (diacylglycerol kinase iota)
- RASSF1 (Ras association domain family member 1)
- PGS1 (phosphatidylglycerophosphate synthase 1)
- GMIP (GEM interacting protein)
- DGKB (diacylglycerol kinase beta)
- PLCZ1 (phospholipase C zeta 1)
- RASGRP2 (RAS guanyl releasing protein 2)
- SGMS2 (sphingomyelin synthase 2)
- PLEKHM1 (pleckstrin homology and RUN domain containing M1)
- PRKCQ (protein kinase C theta)
- PLCH2 (phospholipase C eta 2)
- KSR1 (kinase suppressor of ras 1)
- PLPP1 (phospholipid phosphatase 1)
- DEF8 (differentially expressed in FDCP 8 homolog)
- TRPC7 (transient receptor potential cation channel subfamily C member 7)
- PLCH1 (phospholipase C eta 1)
- CEL (carboxyl ester lipase)
- DGKQ (diacylglycerol kinase theta)
- PLCE1 (phospholipase C epsilon 1)
- PRKD3 (protein kinase D3)
- CDS2 (CDP-diacylglycerol synthase 2)
- LIPF (lipase F, gastric type)
- BRAF (B-Raf proto-oncogene, serine/threonine kinase)
- PLCB1 (phospholipase C beta 1)
- PRKCA (protein kinase C alpha)
- STAC3 (SH3 and cysteine rich domain 3)
- AWAT2 (acyl-CoA wax alcohol acyltransferase 2)
- PLCB2 (phospholipase C beta 2)
- TRPC6 (transient receptor potential cation channel subfamily C member 6)
- PLCB3 (phospholipase C beta 3)
- RASGRP4 (RAS guanyl releasing protein 4)
- CDC42BPG (CDC42 binding protein kinase gamma)
- TRPC3 (transient receptor potential cation channel subfamily C member 3)
- PRKCI (protein kinase C iota)
- TNS2 (tensin 2)
- PLPP3 (phospholipid phosphatase 3)
- LIPE (lipase E, hormone sensitive type)
- ROCK2 (Rho associated coiled-coil containing protein kinase 2)
- UNC13A (unc-13 homolog A)
- PLCG1 (phospholipase C gamma 1)
- ARHGAP29 (Rho GTPase activating protein 29)
- CHPT1 (choline phosphotransferase 1)
- PRKCD (protein kinase C delta)
- DGKK (diacylglycerol kinase kappa)
- SLC27A1 (solute carrier family 27 member 1)
- UNC13C (unc-13 homolog C)
- PRKCB (protein kinase C beta)
- MOGAT2 (monoacylglycerol O-acyltransferase 2)
- DGAT2L6 (diacylglycerol O-acyltransferase 2 like 6)
- DGKD (diacylglycerol kinase delta)
- ARHGEF2 (Rho/Rac guanine nucleotide exchange factor 2)
- PITPNM1 (phosphatidylinositol transfer protein membrane associated 1)
- VAV2 (vav guanine nucleotide exchange factor 2)
- DGAT1 (diacylglycerol O-acyltransferase 1)
- KSR2 (kinase suppressor of ras 2)
- CDIPT (CDP-diacylglycerol--inositol 3-phosphatidyltransferase)
- CDS1 (CDP-diacylglycerol synthase 1)
- PRKD2 (protein kinase D2)
- DGAT2 (diacylglycerol O-acyltransferase 2)
- MOGAT3 (monoacylglycerol O-acyltransferase 3)
- ROCK1 (Rho associated coiled-coil containing protein kinase 1)
- CIT (citron rho-interacting serine/threonine kinase)
- PNLIPRP1 (pancreatic lipase related protein 1)
- MYO9B (myosin IXB)
- PNPLA2 (patatin like domain 2, triacylglycerol lipase)
- VAV3 (vav guanine nucleotide exchange factor 3)
- PNPLA3 (patatin like domain 3, 1-acylglycerol-3-phosphate O-acyltransferase)
- AWAT1 (acyl-CoA wax alcohol acyltransferase 1)
- DGKE (diacylglycerol kinase epsilon)
- GAL3ST1 (galactose-3-O-sulfotransferase 1)
- PRKCG (protein kinase C gamma)
- PLEKHM3 (pleckstrin homology domain containing M3)
